Set: p53
Species: Homo sapiens
Database: Harmonizome dataset Phosphosite Textmining Biological Term Annotations
Set type: biological term
Association: protein-biological term associations by occurrence of biological term in abstracts of publications describing phosphosite on protein
Measurement: association by text-mining

Genes (183):
FOXM1, WRN, TP53RK, MAPK8, CDK5, MTOR, ESR1, MRE11, TP53BP1, USP28, JUN, ZBTB4, WEE1, EIF2S1, STAT1, DAXX, PTK2, AGAP2, PPP1R13L, BCL2, BBC3, AKT1, ZNHIT1, DYRK2, MAPT,
BUB1B, CUL5, EIF4E, FOXO4, CTBP1, STK11, GRK2, NPM1, RPS6KA1, GTSE1, PRKAA1, POLR2A, SMAD3, CCNB1, MAP2K1, CTNNB1, COP1, TP53, CCND1, MYH9, NBN, VHL, ANKRD17, TXN, CCNE1,
CLSPN, STRAP, CDKN1B, ARAF, CAV1, PIP4K2B, ATF2, SSB, COPS6, BIRC5, TP73, YWHAZ, E2F1, SHC1, ING1, STAT3, MDM2, PRL, NFKB2, VRK1, NUAK1, TRIM28, GSK3B, BCAR1, EP300,
USP10, STAT5A, H3-3A, PDPK1, CDKN2A, IKBKB, KAT6A, NFKBIA, RELA, SIRT1, FLT3, AVEN, BANP, FANCE, CCNE2, ACACA, MET, BAK1, MYOD1, ELK1, PRKAA2, MKNK1, EIF4EBP1, TOPORS, UNG,
RASSF1, H1-2, MAPK3, PPP2R5C, SRC, FOXO1, TTC5, MAPK9, RRM2B, ATR, PRKCA, KAT5, ATM, APBB2, ERBB2, MAPKAPK2, SP1, EIF6, CFL1, CDK1, WWOX, MAPK14, CHEK1, ERBB3, CHUK,
CDK2, USP7, HSPB1, CTTN, BUB3, PTEN, NIBAN1, PIAS1, CHEK2, GSK3A, TP63, SMC1A, YAP1, CEBPB, MDM4, HSF1, BRCA1, IP6K2, TOPBP1, GTF2I, CDC25C, PXN, ABL1, NR3C1, RPS6,
AATF, FYN, BMX, CDKN1A, MYC, EIF2AK2, SIAH2, TWIST1, ZNF420, RAD17, SMAD1, RB1, RCHY1, RAF1, EGFR, MAPK1, SFN, MAPKAPK5, RPA2, PDGFRB, VASP, KPNA2, H2AX, PHF20, BAD,
CREBBP, CREB1, RPS6KB1, H3C1, SRPK2, UPF1, EZR, ACIN1
